OLIG2 (oligodendrocyte transcription factor 2)
Homo sapiens, TFLink, small- and large-scale evidence

Targets (1):
- LGR5 (leucine rich repeat containing G protein-coupled receptor 5)
